Organism: Drosophila melanogaster
Source: FlyEnrichr library GO Biological Process 2018
Set type: genes annotated to a Gene Ontology biological process

Genes (10):
a5, CG10298, CG17917, CG17919, CG30060, CG6180, CG7054, Dark, Pebp1, PGRP-LC

Gene list: regulation of humoral immune response (GO:0002920)
